# PMC12513643-ppat.1013560.s012.xlsx-E-MAXNS5-MAX-Unnamed_9_MAX

Organism: Homo sapiens
Source: Harmonizome dataset Rummagene Transcription Factor Associations 2026
Set type: transcription factor
Association: gene-transcription factor associations from automated text-mining of biomedical literature
Measurement: association by text-mining

Genes (10):
- AGA (aspartylglucosaminidase)
- ATM (ATM serine/threonine kinase)
- GCA (grancalcin)
- SERPINA1 (serpin family A member 1)
- GAA (alpha glucosidase)
- TAT (tyrosine aminotransferase)
- TGM2 (transglutaminase 2)
- QPCT (glutaminyl-peptide cyclotransferase)
- GLS (glutaminase)
- MPG (N-methylpurine DNA glycosylase)

Study: PMC12513643
